Organism: Homo sapiens
Source: KEA3, PTMsigDB library
Content: substrates from PTMsigDB

Substrates (7):
CAMK2A, CREB1, HDAC5, HNRNPL, PHB2, RELA, STMN1

Kinase: CAMK4 (calcium/calmodulin dependent protein kinase IV)
